Organism: Homo sapiens
Source: Enrichr library Rummagene kinases
Set type: gene sets mined from supplementary tables of open-access papers
Resource: https://rummagene.com/

Genes (1150):
AASS ABCA1 ABCC4 ABCD3 ABI2 ABL2 ABLIM3 ACO1 ACSL4 ACTG2 ACTN1 ACTR3 ACVR1 ADA ADAM17 ADAMTS12 ADAMTS6 ADCY7 ADGRA2 ADGRE2 ADGRE5 ADRB2 ADTRP AFAP1L1 AGPAT4
AGPS AGT AGTPBP1 AHNAK2 AIG1 AJUBA AKAP12 AKAP7 AKNA AKR1B1 AKR1C1 AKR1C2 AKR1C3 AKR1C4 AKT3 ALPK2 AMPD3 ANK2 ANKH ANKRD1 ANKRD28 ANKRD33B ANKRD44 ANPEP ANTXR1
ANTXR2 ANXA1 ANXA2 ANXA2P2 AOX1 AP1M1 AP1S2 APBA2 APBB1IP APOBEC3B APOBEC3D APOBEC3F APOBEC3G APOBEC3H APOC1 APOL6 ARAP3 ARG2 ARHGAP18 ARHGAP22 ARHGAP23 ARHGAP26 ARHGAP28 ARHGAP29 ARHGEF2
ARHGEF28 ARL13B ARL6IP6 ARSB ASB1 ASNS ASPHD2 ASXL1 ATF3 ATL3 ATP10D ATRNL1 ATXN10 AURKB AXL B2M B4GALT6 BAG2 BATF3 BCAN BCAR3 BCAT1 BCL10 BDKRB1 BDNF
BEND7 BEX1 BEX2 BICC1 BICD1 BIN1 BIRC3 BLTP3A BMAL2 BMP2 BMP2K BMP6 BNC1 BRAF BTBD8 BUB1 C1R C1RL C1S CA13 CACHD1 CALD1 CAMK1 CAMK4 CAMTA2
CAPG CARD6 CARS1 CASP4 CASP5 CAST CATSPER1 CAV1 CAV2 CAVIN1 CAVIN3 CCBE1 CCDC169 CCDC50 CCDC69 CCDC80 CCDC82 CCDC88A CCL20 CCN1 CCN2 CCNA1 CCND2 CD109 CD274
CD40 CD44 CD83 CDC14A CDC14B CDC14C CDC42EP2 CDC42EP3 CDC7 CDH11 CDH12 CDH13 CDH2 CDH4 CDH6 CDK15 CDK6 CDKL1 CDKN1C CELF2 CEP120 CEP85L CFAP251 CFB CFL2
CFLAR CGAS CHAC1 CHAC2 CHD2 CHIC2 CHN1 CHRNB1 CHST2 CHST3 CHST7 CHSY3 CIBAR1 CKAP2L CKAP4 CLCC1 CLDND1 CLGN CLIC4 CLIC5 CLIC6 CLIP4 CLMP CMIP CMSS1
CMTM3 CNKSR3 CNTRL COL13A1 COL14A1 COL15A1 COL16A1 COL1A1 COL27A1 COL3A1 COL4A1 COL4A2 COL5A1 COL5A2 COL6A1 COL6A2 COL6A3 COL7A1 COL8A1 COLGALT1 CORO1C CORO2B COTL1 CPED1 CPNE8
CREB5 CRIM1 CSF1 CSF2 CSNK1E CSPG4 CSRP2 CTBS CTH CTNNAL1 CTSC CTTNBP2NL CUL4A CUL4B CXCL1 CXCL13 CXCL2 CXCL3 CYBRD1 CYP20A1 CYP24A1 CYP26B1 CYSLTR1 CYTH3 DAB2
DCBLD1 DCN DCTD DDAH1 DDR2 DDX10 DDX60 DEAF1 DENND2A DENND2B DEPDC7 DEPP1 DFFA DIAPH2 DIAPH3 DIMT1 DIO2 DIPK1A DKK3 DLC1 DLK2 DNAJB4 DNAJC10 DNAJC18 DNTTIP2
DOCK7 DOK1 DPH5 DPYD DR1 DSE DSEL DST DUSP5 DUSP7 DYNC1H1 DZIP1 E2F7 EBF1 ECM1 ECM2 ECPAS ECSCR EDIL3 EEF1A1 EEF1A1P5 EFHD2 EFNA5 EGR1 EHD2
EID2B EIF2AK4 EIF2S2 EIF4EBP1 ELAVL1 ELK3 ELL2 ELOVL5 ELP5 EMILIN2 EMP1 EMP3 EOGT EPDR1 EPG5 EPHA2 EPHB2 EPHX4 EREG ERFE ERI1 ERRFI1 ESAM ESM1 ETNK1
ETS1 ETS2 ETV1 ETV5 EVA1A EVI2A EVI2B EVI5 EXOSC8 EXT1 EXTL2 EYA4 F2R F2RL2 F3 FABP5 FABP5P3 FADS3 FAM114A1 FAM135A FAM13A FAM149A FAM167A FAM171A1 FAM221A
FAM24A FAM24B FAM89A FANCI FBLIM1 FBN1 FBXL13 FBXL4 FBXO31 FER FERMT2 FERMT3 FEZ2 FGD6 FGF5 FGFBP1 FGFR1 FGFR1OP2 FHL1 FIBIN FIGN FKBP1A FKBP1C FKBP7 FLNC
FLRT1 FLRT2 FMNL1 FMNL2 FN1 FNDC3B FOSL1 FOXC2 FOXF1 FOXF2 FOXN2 FOXO1 FOXQ1 FRMD5 FRMD6 FSCN1 FSTL1 FUT4 FYN FZD2 FZD7 G0S2 GAD1 GADD45A GALNT13
GAP43 GBE1 GBP1 GBP2 GBP3 GCLM GCNT2 GDA GEM GFPT1 GFPT2 GIT2 GJA3 GJB2 GLIPR1 GLIS3 GLMN GLRX GLS GLT8D2 GMFG GMPR GNA15 GNAO1 GNE
GNG12 GNG2 GPALPP1 GPAT2 GPATCH11 GPR17 GPR176 GPR63 GPSM2 GPSM3 GPX8 GRK3 GRK5 GSAP GSDME GSPT2 GSTO1 GSTP1 GTF2B GTF2F2 GTF3C2 GUCY1B1 GUF1 GXYLT2 GYPC
HABP4 HACE1 HAS2 HBE1 HBEGF HCLS1 HDAC9 HEG1 HEY1 HGF HHIP HMGA1 HMGA2 HMOX1 HNMT HNRNPA1 HNRNPA1L2 HNRNPA1L3 HOXA1 HOXB9 HOXD1 HOXD3 HOXD4 HPCAL1 HPSE
HRH1 HS2ST1 HS3ST3A1 HSD17B11 HYCC1 ICAM1 ICAM2 ICAM4 IFI27 IFI27L1 IFI27L2 IFI44 IFIT2 IFIT3 IGDCC4 IGF2BP2 IGF2BP3 IGFBP1 IGFBP6 IGFBP7 IKBIP IL11 IL15 IL15RA IL1A
IL1B IL1RAPL1 IL20RB IL21R IL31RA IL4R IL6 IL6ST IL7 ILDR2 IMPA1 INHBA INHBE INPP1 INPP5F IPO5 IRAK2 IRF1 IRX2 ISM1 ITGA3 ITGA5 ITGA6 ITGB1 ITGB2
ITGBL1 ITM2C ITPRID2 ITPRIP JAG1 JAM3 JAZF1 KATNAL1 KATNB1 KCNAB2 KCNQ5 KCTD12 KCTD14 KCTD20 KCTD4 KHDC1 KHDC1L KIRREL1 KISS1 KLC1 KLF15 KLF4 KLF6 KLHL2 KLHL29
KRT33A KYAT1 KYAT3 LACC1 LACTB LAMB3 LAMC2 LAMC3 LAPTM5 LARP6 LAYN LCP1 LDB2 LDLR LEF1 LETM2 LHFPL6 LIF LIMS2 LIPG LIX1L LMO4 LMO7 LONRF3 LOX
LOXL1 LOXL2 LPCAT4 LPIN1 LRCH1 LRIG2 LRP12 LRRC34 LRRC49 LRRC8C LRRC8D LRRIQ3 LRRK1 LTB LUM LUZP1 LY6K LY96 LYAR LYN MACF1 MAD1L1 MAFF MAML2 MAOB
MAP1B MAP2K3 MAP3K20 MAP3K5 MAP3K7CL MAP4K4 MAP7D3 MAPK12 MAPK14 MAPRE2 MBP MCAM MCFD2 MCTP1 MCTP2 ME3 MECOM MED31 MELTF MET METTL4 MFGE8 MFSD12 MGAT2 MICAL2
MIER1 MIMS1 MITD1 MLLT11 MMP1 MMP14 MMP2 MND1 MNDA MOCOS MOK MPP1 MRC2 MSANTD3 MSANTD3-TMEFF1 MSC MSN MSRA MSRB3 MT1X MT2A MTCL1 MTF2 MTG2 MTHFD1L
MTHFD2L MTMR11 MTMR2 MUC5AC MVP MXRA7 MYLK NAB1 NABP1 NAGS NAMPT NAV2 NAV3 NCOA7 NDNF NDUFAF2 NECTIN3 NEDD4L NEK3 NEXN NFE2L1 NFE2L2 NFE2L3 NFKB1 NFKB2
NFKBIE NFKBIZ NIBAN1 NID2 NINJ2 NLRC5 NLRP1 NME7 NMI NMNAT2 NMT2 NNMT NOCT NOG NOL4L NPC1 NREP NRG1 NRN1 NRP2 NRROS NT5E NUAK1 NUDCD1 NUDT10
NUDT11 NUP153 NXPE3 OAF ODC1 ODF2L OGFRL1 OLA1 OLFML2A OPTN OR2W3 ORMDL1 OSBPL6 OSCAR OSMR P2RX5 P3H1 P3H2 PALLD PAPPA2 PAPSS2 PAQR5 PAQR8 PARP4 PARVA
PCDH17 PCDH18 PCGF6 PCNX4 PCOLCE PCOLCE2 PCSK6 PCSK9 PDE10A PDE11A PDE4A PDE4DIP PDGFC PDGFRA PDK1 PDLIM4 PDP1 PDPN PEAR1 PELI1 PGBD1 PGBD2 PGF PHLDA1 PHLDB2
PHTF1 PHYHD1 PIBF1 PID1 PIGK PIK3AP1 PIK3C3 PIK3CD PIK3CG PIM1 PIP4P2 PITX1 PKN2 PLAC8 PLAG1 PLAGL1 PLAT PLAU PLAUR PLCL2 PLCXD2 PLD1 PLEK2 PLEKHA2 PLEKHA5
PLIN3 PLSCR4 PLXNA2 PML PNMA2 PNMA8A PODXL POLR3G POPDC3 POU2F2 PPARG PPM1E PPM1F PPP1R15A PPP1R18 PPP2R1B PRCD PRICKLE1 PRIM2 PRKAA2 PRKCA PRKCE PRKD3 PRKG1 PRNP
PROCR PROS1 PRR16 PRRX2 PRSS12 PRSS21 PRXL2C PSAT1 PSMB8 PSMB9 PSRC1 PTK7 PTN PTPN14 PTPN2 PTPN22 PTPRE PTPRM PTPRR PTX3 PUM3 PVR PYGL PYHIN1 QKI
QPCT QSOX1 QTGAL RAB11FIP5 RAB23 RAB32 RAB34 RAB8B RABGAP1L RAC2 RADX RAI14 RASA1 RASSF4 RB1 RBFOX2 RBMS2 RBMS3 RBMX RCBTB2 RCN1 RCN3 RDX RELB RFESD
RFLNB RFTN1 RFXAP RGCC RGL1 RGMB RGS2 RGS20 RIGI RIMS2 RIN2 RIN3 RIPOR1 RNASEH2B RNF182 RNF8 RNPC3 ROBO3 ROBO4 ROR1 RPAP2 RPL31 RRAD RRAS2 RRM1
RTCA RUNX2 S100A2 SAAL1 SACS SAMD4A SASS6 SBF2 SCLY SDC3 SDCBP SEC14L1 SEC24D SEH1L SEL1L3 SEMA3A SERPINB1 SERPINE1 SERPINE2 SERPINF1 SERPINH1 SERTAD2 SGK1 SGTB SH2B3
SH2D5 SH3GLB1 SH3KBP1 SH3PXD2B SH3RF3 SH3TC1 SH3TC2 SHISAL1 SHMT2 SHOC1 SHOX2 SHROOM1 SIX1 SLAIN1 SLC12A6 SLC14A1 SLC16A1 SLC17A9 SLC20A1 SLC22A15 SLC25A23 SLC25A37 SLC2A12 SLC2A14 SLC2A3
SLC30A7 SLC35B4 SLC35F3 SLC35G1 SLC35G2 SLC39A14 SLC39A8 SLC43A1 SLC43A3 SLC6A6 SLC71A1 SLC7A1 SLC7A11 SLCO1B1 SLCO1B3 SLCO1B7 SLCO4C1 SLFN12 SLFN12L SLFN5 SMAD3 SMAD9 SMCHD1 SMIM10L1 SMURF2
SNAI2 SNAPC1 SNCA SOAT1 SOCS5 SOD2 SP100 SPARC SPART SPATS2L SPHK1 SPIDR SPIRE1 SPRED1 SPRY2 SPRY4 SPTBN1 SQSTM1 SRGN SRPK1 SRPX SSH1 ST3GAL2 ST3GAL3 ST7L
STAC STAMBP STAMBPL1 STARD4 STAT5A STEAP1 STEAP1B STING1 STK10 STK17B STRIP2 STX2 SUN1 SUPT3H SUSD1 SUSD5 SV2A SYDE1 SYNE1 SYNE3 SYNM TAF13 TAF1A TAF1B TAF4B
TAF8 TAGLN TANGO6 TAP1 TAP2 TASOR TBC1D1 TBC1D19 TBC1D2 TBC1D31 TBC1D4 TCEAL9 TCF12 TEAD1 TENM1 TFPI2 TGFB1 TGFB1I1 TGFB2 TGFBI TGFBR2 TGFBR3 TGM2 THBD THEMIS2
TIMM22 TIMP1 TIMP3 TIPE1 TLCD3A TLCD4 TLCD5 TLE4 TLN2 TM4SF1 TM6SF1 TMED5 TMEFF1 TMEM119 TMEM156 TMEM158 TMEM200B TMEM204 TMEM231 TMEM45A TMEM68 TMEM71 TMEM92 TMOD1 TNFAIP2
TNFAIP3 TNFAIP6 TNFAIP8 TNFRSF10A TNFRSF10B TNFRSF10C TNFRSF10D TNFRSF21 TNFRSF9 TNFSF12 TNFSF12-TNFSF13 TNFSF9 TNIP1 TNIP3 TNPO1 TNS3 TOR4A TOX TOX2 TP63 TPK1 TPM2 TPTEP2-CSNK1E TRAF1 TRAF3
TRAM2 TRDMT1 TRHDE TRIM58 TRIO TRIP10 TRMT1L TSEN15 TSR1 TTBK2 TTC23 TTC7B TTL TUBB6 TUBE1 TWIST2 TWSG1 TXNDC9 TXNRD1 TYMS TYW3 UACA UBASH3B UBR4 UCHL3
UGT8 UNC5B UPP1 UROD USB1 USP33 VCAN VEGFA VEGFC VGLL3 VIM VPS53 VSNL1 VWA5A WARS1 WDR35 WDR36 WDR47 WLS WNT3 WNT5B XPO4 XPO5 YBX3 ZBTB20
ZC3H12A ZC3H12C ZCCHC24 ZDBF2 ZDHHC2 ZEB1 ZEB2 ZFAND3 ZFP82 ZKSCAN3 ZKSCAN4 ZMYM6 ZNF22 ZNF326 ZNF423 ZNF438 ZNF469 ZNF512 ZNF532 ZNF644 ZNF655 ZNF697 ZNF804A ZNHIT6 ZYX

Gene set: PMC6343010-41419 2018 1287 MOESM5 ESM.xlsx-Sheet1-datasets GSE41313 Differentially Expressed Genes With log2FC 1 5 Normalized To The Gene Expression Of Luminal HER2 Cells MCF-7 BT474 T47D And SKBR3 ERBB2
Study: PMC6343010, GSE41313
